Organism: Gallus gallus
Source: miEAA, GO Annotations indirect mature

microRNAs (2):
- gga-miR-221-3p
- gga-miR-365-3p

microRNA set: nervous system development (GO:0007399)
